NONSYNDROMIC CLEFT PALATE
Homo sapiens, Enrichr library GWAS Catalog 2025

Set type: genes mapped to variants associated with a trait
Resource: https://www.ebi.ac.uk/gwas

Genes (18):
ATP8A2, CPEB4, CTSO, DLK1, DOCK9, FOXC2, FOXF1, FOXL1, IARS1, IRF6, MAFA, MAU2, MYCN, NSD2, PAX4, PAX9, PDGFC, POMGNT2
